Organism: Homo sapiens
Source: Harmonizome dataset GeneRIF Biological Term Annotations
Set type: biological term
Association: gene-biological term associations from literature-supported statements describing functions of genes
Measurement: association by literature curation

Genes (20):
ACAT1, ANXA1, BNIP3, CCL2, ESR2, FADD, FPR1, HGF, HMGB1, HTRA2, MAPK8, MLKL, PARP1, PLK1, PTEN, RELA, RIPK1, RIPK3, TNF, UCHL1

Gene list: necroptosis
A stage of the necroptotic process that starts after a necroptotic signal has been relayed to the execution machinery. Key steps of the execution phase are swelling of organelles, minor ultrastructural modifications of the nucleus (specifically, dilatation of the nuclear membrane and condensation of chromatin into small, irregular, circumscribed patches) and increased cell volume (oncosis), culminating in the disruption of the plasma membrane and subsequent loss of intracellular contents. The execution phase ends when the cell has died. (Gene Ontology, GO_0097528)
